Organism: Homo sapiens
Source: ChEA3 tissue library, ovary
Content: genes co-expressed with the factor in samples of this tissue

Co-expressed genes (300):
ERAS, EEF1A1P10, PLK5, CTB-25J19.1, DMRT2, ARAFP3, IRX5, RP11-501M7.1, CALM1P1, RPL21P42, VPS25P1, JOSD2, KBTBD13, CTD-2046J7.1, CTD-2313J17.3, SREBF2, LDHAL6DP, SNX33, RP11-958N24.1, ST6GALNAC4P1, PRR36, RTN4RL1, CDHR2, CTB-31N19.4, CCNB1IP1P2,
PHLDA2, SLC16A11, MITF, SPATA2L, GPR88, EIF4A3P1, TMEM238, FIBCD1, RP11-611O2.2, INAFM1, RP11-411B10.5, C1orf122, ST6GALNAC4, SHROOM2, GAL, FCRL2, NPDC1, PTPMT1, PPP1R35, NICOL1, NR4A3, GS1-124K5.9, LRRC26, NRG4, METRN,
KRT10, UFSP1, RP1-37M3.8, HPDL, NMB, N4BP3, CPLX1, TPSP2, COMTD1, PIN1P1, KRT32, PCSK1N, MZT2B, MSRB2, NCOA3, MRPL41, ZBTB42, SYT12, AP1S1, ZNF398, IRX4, ENDOG, B3GAT3, DBNDD1, RP11-350O14.18,
ATP5F1D, LAGE3, HSPB1P2, RHOV, PMS2P3, RPL13P12, CYB561, RPUSD3, SSH1, TNXA, NUTF2P5, ACSF2, RPSAP15, SP6, MACROD1, CEND1P1, DDRGK1, THAP12P9, HPCAL1, CRH, RHOD, GATA3, CBARP, CTD-2139B15.1, AC007394.3,
RP11-74M13.5, DCTPP1, HAGHL, ABHD14A-ACY1, RBFA, SAC3D1, RP11-301G21.1, SPMAP2, POLR2E, BORCS6, NHERF1, SULF2, PRR7, BMERB1, LMTK3, PKP3, IMPDH1, RCCD1, PLGRKT, PXMP2, TBC1D3G, ANKRD9, RP11-404P21.9, RBM17P2, SALL4P5,
IRX2-DT, DUSP13B, BEGAIN, NSUN5, ABO, FOXI1, TNFRSF18, G6PD, GALK1, ETFA, PDF, RP11-958N24.2, GPR21, HCN2, MMP17, MRPL4, C19orf73, UXS1, MNX1, MCRIP2, NDUFS6, PGP, FARSA, VGF, CITED4,
IL22RA1, POP7, LDC1P, ATP5F1AP2, LAD1, CTD-2086L14.1, NHP2, RPL13P, PAXX, CTD-2184D3.1, MC2R, TBX4, CTU1, LORICRIN, SLC2A4RG, DNLZ, BOK, STMN3, GALNS, AQP3, CTC-550B14.1, MRPL53, PITX3, PSMD6, IMP3,
TMEM205, DYNC2I2, METTL26, IRX2, H2AJ, MZT2A, PEDS1, PRSS57, HES4, TGFBR3L, RPSAP66, ADCK1, TSR3, PRKAG1, FDX2, EPN2, KLF17P2, ASAP3, PIGS, MCAT, PC, CCN5, GCSH, CHST13, TICAM1,
CYP4F22, MAPK3, EIF4ENIF1, PRMT7, SDSL, SMARCD2, AC018755.16, DUSP4, CIB3, AC004129.9, ANTKMT, ZNRF1, TLE6, GLRX2, GNB2, RPSAP39, PHLDA3, RP11-577H5.1, REEP6, CLPSL2, PRDM12, PAGR1, RP5-875H3.2, TMEM160, MRPS25,
EEF1A2, RP11-304F15.5, RNF208, RP4-796I17.5, EPHB4, GABRD, HOMER3, CLPP, RPSAP42, CAPN6, WDR4, VKORC1, RPSAP17, TLX3, RTL8A, REEP4, ESRRA, BRPF1, LSM3, MAOB, FBXO46, AMPD3, PLPPR2, ADAT3, C11orf86,
XRCC1, EMD, RP11-366M4.15, MMUT, CHRDL2, PLOD3, ZG16B, COX8A, PPM1D, DNPH1, SHISA4, NME2, RP11-507E23.1, PPP1R14B, NME1-NME2, DOC2A, OVCA2, PHB1P20, FHOD1, RPSAP19, APPBP2, TIMP4, CYP1A2, FASTK, RPL24P2,
SLC16A6, TUBD1, MAPK10, RPS2P55, TEDC1, RP13-672B3.2, COX5A, RP4-778K6.1, AC073900.4, CICP3, RILP, CTD-2275D10.2, RPS8P10, BOLA1, TIMM13, AMN, RP11-77O7.1, RP11-266L9.4, IL17RC, ATP6AP1, ARMH1, SNRNP25, CYLD, POLR3K, MPG

Transcription factor: IRX3 (iroquois homeobox 3)
